Kinase: RIPK3 (receptor interacting serine/threonine kinase 3)
Species: Homo sapiens
Database: KEA3, STRING library
Content: functional partners from STRING

Associated proteins (1431):
A1BG-AS1, AASDHPPT, AATF, ABI1, ABI2, ABI3, ABTB1, ACP5, ACSL5, ACTG1, ADAM8, ADAMDEC1, ADAP2, ADCY4, ADGB, ADORA3, ADPRH, AGAP2, AGER, AGRN, AIF1, AIF1L, AIFM1, AIM2, AKT1,
ALB, ALG1, ALG11, ALG1L1P, ALG1L2, ALG2, ALOX5, ALOX5AP, AMH, AMY1C, ANK1, ANK2, ANK3, ANKAR, ANKDD1A, ANKDD1B, ANKEF1, ANKHD1, ANKLE1, ANKRA2, ANKRD17, ANKRD2, ANKRD22, ANKRD44, ANKRD45,
ANKRD53, ANKRD60, ANKRD61, ANKRD65, ANKRD7, ANXA5, AOAH, APAF1, APBB1IP, APC, APC2, APCDD1, APEH, APOBEC3G, APOBR, APOL3, AQP9, ARF1, ARF3, ARF4, ARF5, ARF6, ARHGAP25, ARHGAP27, ARHGAP30,
ARHGAP4, ARHGAP9, ARHGDIB, ARL1, ARL10, ARL11, ARL13B, ARL14, ARL15, ARL16, ARL17A, ARL17B, ARL3, ARL4A, ARL4C, ARL4D, ARL5A, ARL5B, ARL5C, ARL6, ARL8A, ARL8B, ARL9, ARPIN, ARRDC2,
ARRDC5, ASB2, ASB7, ASPN, ATAD2B, ATG10, ATG12, ATG13, ATG14, ATG16L1, ATG3, ATG4B, ATG4D, ATG5, ATG7, ATP2A3, ATXN2, ATXN2L, AURKA, AURKB, AURKC, AXIN1, AXIN2, AZI2, B2M,
B3GNT8, BAK1, BATF, BAX, BBC3, BCKDHA, BCL10, BCL2A1, BCL2L1, BCL2L11, BCL3, BDNF, BECN1, BID, BIN2, BIRC2, BIRC3, BIRC5, BIRC6, BIRC7, BIRC8, BLNK, BMF, BMP10, BMP15,
BMP2, BMP3, BMP4, BMP5, BMP6, BMP7, BMP8A, BMP8B, BNIP3, BNIP3L, BOLA2, BOLA2B, BPGM, BPI, BPIFB3, BPTF, BRD2, BRD3, BRD4, BRDT, BSG, BST2, BTK, BTRC, BUB1B-PAK6,
C1QA, C1QB, C3AR1, C8A, CACNA2D4, CALHM1, CALM3, CALR, CAMK1, CAMK1G, CAMK2A, CAMK2B, CAMK2D, CAMK2G, CAP1, CAP2, CAPN1, CAPN10, CAPN11, CAPN12, CAPN13, CAPN14, CAPN15, CAPN2, CAPN3,
CAPN5, CAPN6, CAPN7, CAPN8, CAPN9, CAPZA1, CAPZA2, CAPZB, CARD11, CARD16, CARD6, CASK, CASKIN2, CASP1, CASP10, CASP2, CASP3, CASP4, CASP5, CASP6, CASP7, CASP8, CASP9, CAT, CBL,
CBLB, CBLC, CCL2, CCL3, CCL4, CCL5, CCR1, CCR2, CCR5, CCR7, CCRL2, CCT2, CD14, CD163, CD180, CD19, CD1C, CD2, CD244, CD247, CD274, CD276, CD28, CD300A, CD300C,
CD300LB, CD300LF, CD3E, CD4, CD40, CD40LG, CD44, CD48, CD52, CD53, CD69, CD74, CD79A, CD79B, CD86, CD93, CDC34, CDC37, CDC42, CDC42EP1, CDK16, CDK17, CDK18, CDK2, CDK3,
CDK4, CDK6, CDK9, CDKN2A, CEACAM3, CEACAM4, CEBPB, CEBPD, CERS1, CFD, CFL1, CFL2, CFLAR, CHEK1, CHKA, CHKB, CHUK, CIMAP1B, CIRBP, CISH, CLEC10A, CLEC12A, CLEC4A, CLEC4E, CLEC5A,
CLEC7A, CLECL1, CLIC1, CLIC5, CLIP4, CMA1, CMKLR1, CMPK2, CNGB3, COLGALT1, CORO1A, CORO6, CPLANE2, CRIP1, CRIP3, CRK, CRKL, CSF1R, CSF2, CSF2RB, CSF3R, CSNK2B, CST7, CTLA4, CTNNB1,
CTNND1, CTSB, CTSD, CTSG, CTSS, CUL3, CXCL1, CXCL10, CXCL2, CXCL8, CXCR1, CXCR3, CXCR5, CYBA, CYBB, CYCS, CYLD, CYTH1, CYTH4, CYTIP, DAB2, DAPK1, DAPK3, DAPP1, DAXX,
DBN1, DDX3X, DDX41, DDX5, DECR1, DENND1C, DENND2D, DENR, DERL1, DERL2, DERL3, DFFA, DFFB, DHX58, DIABLO, DIRAS1, DIRAS2, DIRAS3, DLG5, DMC1, DNAH1, DNAJC27, DNAJC6, DNM1L, DNTT,
DOCK2, DOCK8, DOK1, DOK2, DOK3, DOK4, DOK5, DOK6, DOK7, DPEP2, DSTN, DUSP1, DUSP2, DUSP6, DVL1, DVL2, DVL3, EARS2, EDA, EFNA1, EFNA2, EFNA3, EFNA4, EFNA5, EFNB1,
EFNB2, EFNB3, EGFLAM, EHBP1L1, EIF4EBP2, EIF4G1, EIF4G2, EIF4G3, ELF4, ENDOG, ENTHD1, EPHA4, EPRS1, EPS15, EPSTI1, ERAS, ERLEC1, ETNK1, ETNK2, EVI2B, EYS, F13A1, FADD, FAM174C, FAS,
FASLG, FBP2, FBXW2, FCER1A, FCER1G, FCER2, FCGR1A, FCGR1BP, FCGR2B, FCGR3A, FCGR3B, FERMT3, FES, FGD2, FGD3, FGL2, FGR, FHL1, FIS1, FKBP10, FKBP11, FKBP14, FKBP15, FKBP1A, FKBP1B,
FKBP1C, FKBP2, FKBP3, FKBP4, FKBP5, FKBP6, FKBP7, FKBP8, FKBP9, FLII, FLNA, FLT1, FMN1, FMNL1, FN1, FOLR2, FOS, FOXA1, FOXA2, FOXA3, FOXO3, FOXP3, FPR1, FPR3, FRAT1,
FRAT2, FRMPD2, FRS2, FRS3, FSTL3, FUNDC1, FUT7, FYB1, GABARAPL2, GAK, GAPDH, GAPT, GBP2, GBP5, GDF1, GDF10, GDF11, GDF15, GDF2, GDF3, GDF5, GDF6, GDF7, GDF9, GEM,
GFAP, GIMAP4, GIMAP5, GIMAP6, GIMAP7, GIMAP8, GLUD1, GLUD2, GLUL, GMFG, GMIP, GNA15, GNAI3, GOPC, GP9, GPA33, GPN2, GPR183, GPR65, GPR84, GPSM3, GPT, GPX4, GRAMD4, GRAP,
GRAP2, GRAPL, GRB2, GRID2IP, GRIP1, GRIP2, GSDMA, GSDMD, GSK3A, GSK3B, GYS1, GYS2, GZMA, GZMB, GZMH, GZMM, HACE1, HCAR2, HCAR3, HCK, HCLS1, HCST, HELZ2, HGS, HK3,
HLA-B, HLA-DMA, HLA-DMB, HLA-DOB, HLA-DPA1, HLA-DRA, HLA-DRB1, HLA-E, HMGB1, HNF4A, HNRNPA1, HOXB8, HRAS, HSH2D, HSP90AA1, HSP90AB1, HSP90B1, HSPA1A, HSPA1L, HSPA4, HSPA5, HSPA6, HSPA8, HSPA9, HSPBP1,
HSPG2, HTRA2, HUNK, IDO1, IFI16, IFIH1, IFIT2, IFNA17, IFNA2, IFNA21, IFNAR1, IFNB1, IFNG, IFNL1, IGDCC3, IGF1, IGF2, IGHV3-11, IGHV3-15, IGHV3-43D, IGHV4-38-2, IGLL5, IGSF6, IKBKB, IKBKG,
IKZF1, IL10, IL10RA, IL16, IL18, IL18RAP, IL1B, IL1R1, IL1R2, IL1RN, IL2RG, IL33, IL4, IL6, ILKAP, INHA, INHBA, INHBB, INHBC, INHBE, INPP5B, INPP5D, INPP5E, INPP5J, INPP5K,
INPPL1, INS, INS-IGF2, IPCEF1, IRAG2, IRAK1, IRAK2, IRAK3, IRAK4, IRF1, IRF3, IRF7, IRF8, IRS1, IRS2, IRS4, ITGAL, ITGAM, ITGAX, ITGB2, ITPKB, ITPKC, ITSN1, ITSN2, JUN,
JUNB, JUP, KANK2, KCNQ1, KCNS2, KDM2B, KDM6A, KDM6B, KEAP1, KIAA1614, KIDINS220, KIF16B, KIF5B, KLF2, KLHDC7B, KLHL5, KLRF1, KRAS, KRT36, KRT84, LAPTM5, LCP1, LCP2, LEFTY1, LEFTY2,
LGALS9, LILRA1, LILRB2, LILRB3, LIMA1, LINGO3, LLGL1, LLGL2, LNX1, LNX2, LONRF2, LOXL1, LPXN, LRCH4, LRFN5, LRG1, LRGUK, LRIT1, LRIT3, LRRC32, LRRC8A, LRRK2, LSP1, LTB, LY6D,
LY75, LY86, LY96, LYZ, MAGI3, MALT1, MAP1LC3A, MAP1LC3B, MAP2K1, MAP2K2, MAP2K3, MAP2K4, MAP2K5, MAP2K6, MAP3K12, MAP3K13, MAP3K15, MAP3K5, MAP3K6, MAPK1, MAPK10, MAPK11, MAPK12, MAPK13, MAPK14,
MAPK15, MAPK3, MAPK4, MAPK6, MAPK7, MAPK8, MAPK9, MAPKAPK2, MAPKAPK3, MAVS, MCEMP1, MCL1, MEF2B, MEF2C, MEF2D, MEFV, MELK, MFF, MFN1, MFNG, MFSD1, MGAM, MIB1, MIB2, MLKL,
MMP9, MNDA, MOSPD1, MOSPD3, MPDZ, MPEG1, MPO, MPP1, MRAS, MRC1, MRPL16, MS4A1, MS4A14, MS4A4A, MS4A7, MSTN, MTOR, MYC, MYD88, MYL12A, MYL6, MYL6B, MYLK4, MYO18A, MYO1C,
MYO1F, MYO1G, MYO9B, MYOF, MYSM1, NAALADL1, NAIP, NBR1, NCBP1, NCF1, NCF2, NCF4, NCKAP1L, NEK2, NEK3, NEK6, NEK7, NEURL1, NEURL1B, NFAM1, NFKB1, NFKB2, NFKBIA, NFKBIB, NFKBIE,
NFKBIZ, NGF, NHERF1, NHERF2, NHERF4, NIM1K, NKG7, NKPD1, NKX1-2, NLRC4, NLRC5, NLRP1, NLRP3, NLRP6, NME8, NOD1, NOD2, NODAL, NOX1, NR4A1, NRAS, NRROS, NSF, NTF3, NTF4,
NUAK1, NUAK2, NUMB, NUMBL, NYNRIN, OAS1, OCM, OCRL, OPA1, OR6K3, OS9, OSM, OTOP3, OTUD7B, OTULIN, OXER1, P2RX1, P2RY10, P2RY13, PABIR1, PAG1, PAIP1, PAK1, PAK2, PAK3,
PAK4, PAK5, PARD3, PARD3B, PARD6A, PARD6B, PARD6G, PARP1, PARP10, PARVG, PASK, PATJ, PCDHA8, PCSK1, PDIK1L, PDLIM7, PDP1, PDP2, PDPK1, PDZD11, PDZD2, PDZD7, PDZK1, PECAM1, PELI1,
PGAM5, PHB2, PHKG2, PHLPP2, PI4KA, PI4KB, PIDD1, PIGA, PIK3C2A, PIK3C2B, PIK3C2G, PIK3C3, PIK3CD, PIK3CG, PIK3R4, PIK3R5, PIK3R6, PIM1, PIM2, PIM3, PINK1, PKLR, PKM, PLAAT4, PLAG1,
PLAGL2, PLCB1, PLCB2, PLCB3, PLCB4, PLCD1, PLCD3, PLCD4, PLCE1, PLCG1, PLCG2, PLCH1, PLCH2, PLCL1, PLCL2, PLCZ1, PLEK, PMAIP1, PODN, POTEH, PP2D1, PPEF1, PPEF2, PPID, PPIF,
PPM1A, PPM1B, PPM1D, PPM1E, PPM1F, PPM1G, PPM1K, PPM1L, PPM1N, PPP1CA, PPP1CB, PPP1CC, PPP1R12A, PPP1R16B, PPP2CA, PPP2CB, PPP2R3A, PPP2R3B, PPP2R3C, PPP2R5A, PPP2R5B, PPP2R5C, PPP2R5D, PPP2R5E, PPP3CA,
PPP3CB, PPP3CC, PPP4C, PPP5C, PPP5D1P, PPP6C, PPTC7, PRAME, PRF1, PRKAA1, PRKAA2, PRKACA, PRKACG, PRKCD, PRKDC, PRKX, PRRC2A, PSD4, PSKH1, PSKH2, PSMB9, PSME2, PSTPIP1, PTAFR, PTEN,
PTGER4, PTGS1, PTK2B, PTPN1, PTPN11, PTPN12, PTPN13, PTPN14, PTPN18, PTPN2, PTPN20, PTPN21, PTPN22, PTPN23, PTPN3, PTPN4, PTPN5, PTPN6, PTPN7, PTPN9, PTPRA, PTPRB, PTPRC, PTPRCAP, PTPRD,
PTPRE, PTPRF, PTPRG, PTPRH, PTPRJ, PTPRK, PTPRM, PTPRN, PTPRN2, PTPRO, PTPRQ, PTPRR, PTPRS, PTPRT, PTPRU, PTPRZ1, PYCARD, PYGB, PYGL, PYGM, RAB11A, RAB11B, RAB12, RAB14, RAB20,
RAB25, RAB2A, RAB2B, RAB39A, RAB39B, RAB42, RAB44, RAB4A, RAB4B, RAB7A, RAB7B, RABGEF1, RABL2A, RABL2B, RAC1, RAC2, RAC3, RAD51, RAD51B, RAD51C, RAD51D, RAG1, RAI14, RALA, RALB,
RAP1A, RAP1B, RAP2A, RAP2B, RAP2C, RASAL3, RASD1, RASD2, RASGRP2, RASGRP3, RASGRP4, RASL10A, RASL10B, RASL11A, RASL11B, RASL12, RB1CC1, RBCK1, REL, RELA, RELB, REM1, REM2, RERG, RERGL,
RESP18, RFK, RFXANK, RGS1, RGS10, RGS11, RGS12, RGS13, RGS14, RGS16, RGS17, RGS18, RGS19, RGS2, RGS20, RGS21, RGS3, RGS4, RGS5, RGS6, RGS7, RGS8, RGS9, RHBDL3, RHEB,
RHEBL1, RHOA, RHOB, RHOBTB1, RHOBTB2, RHOBTB3, RHOC, RHOD, RHOF, RHOG, RHOH, RHOJ, RHOQ, RHOT1, RHOT2, RHOU, RHOV, RIGI, RIN3, RIPK1, RIPK2, RIPK4, RIT1, RIT2, RNASE2,
RNASE6, RNASEL, RND1, RND2, RND3, RNF115, RNF126, RNF17, RNF31, RPGR, RPGRIP1L, RPL10, RPL10L, RPS27A, RPS6KB1, RPS6KB2, RPS6KC1, RRAD, RRAS, RRAS2, RTL10, RTP4, RUFY4, S100A12, S100A13,
S100A8, S100A9, S1PR4, SAMD5, SAMD9L, SAMSN1, SARM1, SASH1, SASH3, SDR39U1, SEC23A, SEC23B, SECTM1, SEL1L, SEL1L2, SELL, SELP, SELPLG, SEMA4A, SFN, SGK1, SGK2, SGK3, SH2D1A, SH2D1B,
SH3BP5L, SH3PXD2A, SH3PXD2B, SHANK1, SHANK2, SHARPIN, SHC1, SHC2, SHC3, SHC4, SIGLEC1, SIGLEC5, SIGLEC7, SIGLEC9, SIL1, SIRT2, SKP1, SLA, SLAMF1, SLAMF8, SLC11A1, SLC11A2, SLC15A3, SLC16A5, SLC26A8,
SLC27A3, SLC2A9, SLC33A1, SLC33A2, SLC37A1, SLC49A3, SLC49A4, SLC7A7, SLC9C2, SMG1, SNX20, SOCS1, SOCS3, SP140, SPATA45, SPHK1, SPI1, SPNS1, SPNS2, SPNS3, SPTBN1, SQOR, SQSTM1, SRCIN1, SRGN,
SSH3, STAB1, STAP1, STAT1, STAT2, STAT3, STAT4, STAT5A, STAT6, STING1, STIP1, STK11, STK17B, STK25, STK3, STK32A, STK32C, STK33, STK40, STOML1, STX11, STX17, STXBP2, STXBP5, STXBP5L,
STXBP6, SYK, SYNJ1, SYNJ2, SYNJ2BP, SYNPO, TAB1, TAB2, TAB3, TAF7, TAF7L, TAGAP, TAMALIN, TBC1D10C, TBKBP1, TBX21, TCIRG1, TEN1-CDK3, TFEB, TFEC, TGFB1, TGFB2, TGFB3, THEMIS2, TICAM1,
TICAM2, TIFAB, TIMD4, TIMM50, TIMP1, TIPE2, TIRAP, TLDC2, TLR1, TLR10, TLR2, TLR3, TLR4, TLR5, TLR6, TLR7, TLR8, TLR9, TMEM176B, TMEM71, TMEM9B, TNF, TNFAIP3, TNFRSF10A, TNFRSF10B,
TNFRSF14, TNFRSF1A, TNFRSF1B, TNFRSF21, TNFRSF25, TNFRSF4, TNFSF10, TNFSF12, TNFSF13, TNFSF8, TNIP3, TNKS, TNKS2, TNS1, TP53, TP53RK, TPSAB1, TRADD, TRAF1, TRAF2, TRAF3, TRAF4, TRAF5, TRAF6, TRAF7,
TRAP1, TREM1, TRIB1, TRIB2, TRIB3, TRIM22, TRIM23, TRIM29, TRIM69, TRPA1, TRPM7, TRRAP, TSC2, TSPAN32, TSSK1B, TSSK2, TSSK3, TSSK4, TSSK6, TUBE1, TUBGCP2, TXNIP, TYMP, TYROBP, UAP1,
UAP1L1, UBA7, UBASH3A, UBD, UBE2A, UBE2B, UBE2C, UBE2D1, UBE2D2, UBE2D3, UBE2D4, UBE2E1, UBE2E2, UBE2E3, UBE2G1, UBE2I, UBE2J1, UBE2K, UBE2L3, UBE2L6, UBE2N, UBE2O, UBE2R2, UBE2S, UBE2T,
UBE2U, UBE2W, UBE2Z, UBR5, UCK1, UCK2, UCKL1, UGP2, UNC93B1, UQCC3, USH1C, USP32, USP48, VAMP8, VAPA, VAPB, VASP, VAV1, VAV2, VAV3, VDAC1, VEGFA, VILL, VNN2, VPREB1,
VPS35, VRK3, VSIG4, WAS, WASL, WDFY4, WDR38, WDR64, WDTC1, WHRN, XIAP, XKR8, XRCC3, YTHDC1, YWHAB, YWHAE, YWHAG, YWHAH, YWHAQ, YWHAZ, ZBP1, ZBTB4, ZC3H12A, ZFP36, ZFYVE1,
ZFYVE19, ZG16B, ZNF292, ZNF622, ZNF831, ZNHIT3
